Organism: Xenopus laevis
Source: Alliance of Genome Resources disease annotations
Evidence codes: IEA electronic annotation

Associated genes (1):
- tmprss3.L (transmembrane serine protease 3 L homeolog): implicated via orthology, IEA based on TMPRSS3 (Hsa)

Disease: autosomal recessive nonsyndromic deafness 8
An autosomal recessive nonsyndromic deafness that has material basis in mutation in the TMPRSS3 gene on chromosome 21q22.
Identifier: DOID:0110527
Synonyms: autosomal recessive deafness 8; AUTOSOMAL RECESSIVE NONSYNDROMIC HEARING LOSS 8; Deafness, Autosomal Recessive 10; Deafness, Autosomal Recessive 8/10; DEAFNESS, CHILDHOOD-ONSET NEUROSENSORY, AUTOSOMAL RECESSIVE 8; DFNB10
Parent terms: is a autosomal recessive nonsyndromic deafness
